Set: RNA polymerase II core promoter proximal region sequence-specific DNA binding (GO:0000978)
Species: Caenorhabditis elegans
Database: WormEnrichr library Coexpression Predicted GO Molecular Function 2018
Set type: genes predicted for the term from their co-expression with genes already linked to it

Genes (62):
aat-3, ags-3, atf-2, atf-6, cam-1, cbp-1, ceh-20, ceh-22, ceh-30, ceh-31, ceh-34, cfz-2, cst-1, daf-19, daf-3, dlg-1, dma-1, dsh-1, ebax-1, efn-4, egl-46, eya-1, F14B4.1, F47G4.4, fox-1,
gldi-4, grdn-1, hbl-1, hmg-1.2, hst-3.2, ldb-1, let-526, lsy-2, magi-1, marc-4, mbk-2, mec-8, mig-10, mps-2, nab-1, pag-3, peli-1, pha-4, pros-1, ptp-3, rabr-1, rga-2, rgs-1, rhgf-2, scpl-3,
sfrp-1, sor-1, syd-2, syd-9, syg-2, ttx-1, ttyh-1, twf-2, unc-115, unc-3, unc-86, W05H12.2
